RNAi effector complex
Arabidopsis thaliana, Gene Ontology annotations

Any protein complex that mediates the effects of small interfering RNAs on gene expression. Most known examples contain one or more members of the Argonaute family of proteins.

Identifier: GO:0031332
Parent terms: is a ribonucleoprotein complex
Aspect: cellular component
Evidence codes: IEA electronic annotation

Genes annotated directly (2):
- Tudor1 (TUDOR-SN protein 1): part of, IEA
- Tudor2 (TUDOR-SN protein 2): part of, IEA
